Organism: Homo sapiens
Source: DISEASES (Jensen lab), knowledge channel; confidence from 1 to 5

Genes annotated directly: confidence 5, MedlinePlus | confidence 4, UniProtKB-KW (23):
CLN6, NPC1, GNPTG, SMPD1, MCOLN1, PSAP, CTSD, GM2A, CLN5, DNAJC5, CLN8, GLB1, MFSD8, GNPTAB, HEXB, PPT1, HEXA, SUMF1, ARSA, GBA1, CLN3, NPC2, GRN

Genes annotated directly: confidence 5, MedlinePlus (13):
APOC3, PNPLA3, GLA, ASAH1, TM6SF2, NEU1, GCKR, ABHD5, TRIB1, CYP27A1, GALC, LIPA, MBOAT7

Genes annotated directly: confidence 4, UniProtKB-KW (6):
TPP1, CLCN6, ARSB, KCTD7, CTSF, ATP13A2

Term: ICD10:E756
